# HOXD10

Organism: Homo sapiens
Source: Harmonizome dataset JASPAR Predicted Human Transcription Factor Targets 2025
Set type: transcription factor
Association: target gene-transcription factor associations predicted using known transcription factor binding site motifs
Measurement: association by computational motif search

homeobox D10. This gene is a member of the Abd-B homeobox family and encodes a protein with a homeobox DNA-binding domain. It is included in a cluster of homeobox D genes located on chromosome 2. The encoded nuclear protein functions as a sequence-specific transcription factor that is expressed in the developing limb buds and is involved in differentiation and limb development. Mutations in this gene have been associated with Wilm's tumor and congenital vertical talus (also known as "rocker-bottom foot" deformity or congenital convex pes valgus) and/or a foot deformity resembling that seen in Charcot-Marie-Tooth disease. [provided by RefSeq, Jul 2008] (NCBI Entrez Gene Database, 3236)

Genes (840):
H3C7 H4C15 H2BC4 ISY1-RAB43 PMEL ZBTB10 TMED7-TICAM2 OR4F17 MED20 LINC02762 FDCSP DDI2 DUT DEFB113 NUBP2 NDUFS4 RGS21 HAS2 MARCHF7 PCP4L1 FAM135A NEK7 SLC38A1 OR10G4 KLHL15
PCDHGA6 IL36A MICU3 DYNLRB2 RRAD TYW1B CEP44 SRGAP1 FBXO8 TVP23B NFYC PPIAL4E RB1CC1 MRAS DDX3Y PCDHA2 PIK3CA PYROXD1 PRRX1 ZNF664 OR12D1 ZNF268 SLC35G6 CDC37L1 LXN
PWWP3B H2AC11 BYSL ATF6 ZNF716 SPDYE8 MPP4 C4BPA AGO3 ZNF541 COL28A1 NAALAD2 KNL1 OVCH2 ZBED1 DHRSX PFN2 PIGK FAM110B ADAM20 GNAT3 TNFSF13B ITFG1 ALDH1L2 ZNF705A
TRIM64 CDH15 TMEM165 TAF7L TRDN SYNJ2BP SYNJ2BP-COX16 YES1 KDM5D ZNF17 POLR3B SGCG OR56B2 ARAF ABCA8 AOX1 CLDN12 MRPL30 PCED1B EIF3D CRIPTO3 CD163L1 LRRC8C RBMX CDRT4
IFNA6 DUSP28 PCDHB4 IL2 RAB3D H2AC4 OR4M2B SLCO1B1 FMC1-LUC7L2 RAB33B PMPCB NKX2-2 SNX11 RD3L KRT26 UBE2U CEP162 GJA9 EYA3 OR51A4 DEFA5 OR5D14 SMIM23 SP8 PTPRA
UBE2E3 ACKR4 SLU7 COPS2 GMEB1 GCNT1 DSPP OR12D3 TFB1M ZSWIM4 CLCN3 WDR5B OR52A5 SNX27 OR5K4 ASH2L OR5K1 NANOGNB PLS1 KIF27 EDAR OR52D1 SH3BGRL SBSPON NOX3
PCDHA10 SLC16A4 TYRP1 TCTA GABRG2 CCDC60 ADAMTS12 TBC1D32 IFT74 GUCA1C COG8 IPO4 GDNF TAF5 NOL6 PPP4R4 PGAP1 CORO7-PAM16 AGR3 OTX1 EFCAB13 PRR23D2 ZC3H11B YY2 REEP3
IDS GPR34 EXO5 PRR27 FKTN MRPL13 ZNF662 GPNMB SCGB1C2 MEFV H3C13 GALP OIT3 DAZAP2 MCM8 DYNAP VDAC2 JCHAIN PLSCR5 KLHL14 CHD7 ASDURF REXO5 CD38 DEFB4B
PDPK1 ATP1A4 MYH13 SPATA17 TASL EIF1AY SECISBP2L PIGT RPL26L1 PPIAL4H PPIAL4G F13B VCF1 SNAPC1 CREBRF OR5AC2 CARD6 PTPRC ENDOG BRMS1L LHX8 CEACAM21 DAPK1 OIP5 EPRS1
PACRGL MUSK HDAC3 RELL2 VPS13A KBTBD4 MAN2A2 CHORDC1 CFAP276 LRRN3 CLSPN FSAF1 GNPAT BNIP2 IL1A RBM41 HIGD2A NOP16 SDHAF4 PCDHA1 IL15 TRIM44 ATP6V1C1 SPACA3 SELENOS
TCP1 MRPL18 SPANXN2 SPANXN3 CD200R1 DTD2 SACK1G APOL3 INSYN2B KCNA4 ZNF621 ZCCHC13 DNM3 SCN9A OR8I2 NKAPL GRHL2 VEGFD AK3 TAF2 SSBP1 DTHD1 CLEC2A CCDC102B TMX3
COBLL1 HOXB5 OR2B6 SETD9 HYPK CRISP1 CDC40 WASHC4 TMEM230 SLC13A1 ANO6 AP2B1 DLST MSANTD3 SRCAP ECPAS MRAP2 FZD6 KATNBL1 ZFP30 NUP42 ARMC8 ZNF765 DHRS9 DNAJC24
DCDC1 IDE KIF11 OR2M7 SHQ1 TLR7 GPR32 HNRNPC TSPY10 NOX4 SLC25A36 OR13C8 GTF2H3 EIF2B1 SLC25A16 SOS1 ADAM21 OR6C1 ADAM15 GATAD2B KICS2 CALHM4 SNURF ELMO2 DRC8
OXT GLIPR1 GPBP1L1 RALY GTF2H1 KCNA7 IFNA21 DDIT4L TBX3 MGAT5 SLAMF6 CFAP300 ZNF83 UBA5 ITGB1BP2 WASF3 KLHL6 ATP6V0D2 IQCF3 H3-4 TMEM207 YY1 ADAMTS6 IL18 LDHAL6A
NXPE1 NVL TMEM205 DUSP18 OR8K1 LCT CD163 MTNR1B ARHGEF12 ZNF254 EIF5 OR10G8 H2AC6 PDZD11 FYCO1 RPL31 IL2RA ZFPM1 CDK8 RXFP1 IVL EPGN IMPG1 ZNF532 PRL
PDPR NLGN4Y GPR65 KCTD18 OR8A1 SLC10A4 ARMC1 ERC1 RAD52 KCTD3 RIMBP2 SRY ZFYVE16 AREG FOXD4L1 PLPP6 TMEM123 COX16 CAPN8 FOS OR2J3 SIN3B TARP EVX1 AFF1
PTP4A1 SEPTIN4 XCL1 STAMBPL1 MTMR2 CCDC169-SOHLH2 RAB40AL SWI5 PMP2 MT1HL1 KRT36 EPM2AIP1 MLH1 PDK4 PECR DEFB114 YKT6 ARHGEF10 BBX PRKACB POPDC2 KAT14 KLHL28 PPIP5K2 GIN1
CDKAL1 PROSER1 CCDC80 RBM15 PRRC2B PLAC9 ZNF138 CLDN10 HINT3 EBF2 HOXC4 BIRC6 SRFBP1 RPL3L LHFPL1 RPL39 COQ8A POU2AF2 SLC7A8 P2RY13 PDE8B ATOH1 PCDHA13 CLTC HMGN5
TAX1BP1 GABRB3 OGT BRCA2 RPS6KC1 TPRN CHST7 CDC6 SMN2 SMN1 AMHR2 S1PR1 SCAMP4 CEMIP2 COL19A1 TMPRSS11A NOXRED1 IQCE ARTN ANO5 H1-1 EPX A1CF ZIM3 S100A9
ZNF800 PDE8A PACRG ARSG H2BC5 STATH EXOSC9 CDH12 PATE2 GOLM2 MTERF1 LMNTD1 PCDHB6 ARHGEF19 OR1A2 TDG UQCC6 TRMT9B CTNNA3 EVPLL TMEM212 FGF12 TMEM128 OCRL SNRPG
CBLL2 STRADB MGME1 CBLN4 GLIS2 IL12RB2 HNRNPLL SRRM5 PCDHA3 TCEAL6 MAPRE2 ERGIC3 SPX EYS DTNBP1 OR2T12 AKNA FTHL17 KLHL8 XRCC4 OTOGL PRRT3 IBSP SLC35B3 TGDS
BMP15 CNTNAP3B RNASE2 RNASE3 JPT1 DMTF1 PDCD2 MBTPS2 ZNF718 BSCL2 DEGS1 CHL1 ZNF705G TOGARAM2 PPIAL4C PPIAL4A OR10A3 SMTNL2 PINK1 DEPDC1B ZP2 EPCAM TRIM6-TRIM34 MGST1 MTBP
GPKOW METTL13 NUDT5 CDC123 ODAD1 KDR LAPTM4A ADRA1A SLC1A4 SKAP2 ERCC1 MAP10 MFN2 CEP83 HNF1A OR14A16 TRPC5OS TAF1L BCO2 IFT54 CHRNB2 RNF7 NUDT19 TPO CARMIL1
EED DEF8 CHP2 CPLX2 AIM2 DEFB110 LYPD6B GPR137 SNX30 CRCP ETDC SPTLC3 STOML3 PTTG1 SPDYA DSCAM SLC9B1 OR1Q1 OR13D1 CEP112 NUP62CL LACRT ZKSCAN4 TCIM CLEC16A
TPH2 INTS8 HLA-G CCDC34 GIPC2 FUBP1 DNAJC12 IL20RB GPC3 RETNLB STPG2 KRTAP6-1 KCNRG ANXA5 BCHE SRP19 TBL1XR1 PCNX1 ZNF224 ARGFX TAC1 RAB21 EXOSC3 ZKSCAN2 LRRTM1
PALD1 NR2F2 LSM4 GATA6 NFKBIZ GUCA1ANB-GUCA1A SMIM30 SLN METTL25 RDM1 ARRDC3 RIOK1 MIPEP MRPL1 ACSM3 PKN2 AQP8 KLHL40 MPZ OCM2 PPP1R2 UBR4 TAB3 USP33 SART1
MRNIP OR10AG1 MMP12 MYCT1 RFX3 BTG2 CREBZF CDC73 ARHGAP11A TRIP4 PCLAF CCDC43 TUT1 SLC38A3 RUNX2 GNE ZNF41 RHCE DAOA SLITRK2 CTSO MAPRE3 OR51A2 WBP11 MTMR1
ATG4C GLYATL3 BCL2L14 IRAK1BP1 FCRL5 ACBD5 TMSB15C HSFY1 LRPPRC ETFRF1 DNAI7 LMO4 KIF20A SCGB3A2 SHKBP1 UBE2Z RTRAF COX17 MYADM NIP7 TBCEL SERPINE3 ZCCHC3 PAPPA AMTN
TFG ATP23 WDR74 MAGED1 ABCG1 PIGA RNF212B BCAR3 CYP2A13 GARNL3 GIMD1 MCM10 OR5D18 SNU13 CRTAP NUP35 HORMAD2 PARPBP NUP37 PCDHGB4 MCCD1 SPDYE13 HOXD11 BBS4 HIGD2B
URGCP-MRPS24 GINS2 SRBD1 POLR1G SPZ1 ERCC6L2 CCDC172 TMEM39B SLC17A6 MIA3 MAGOHB CCDC32 RASGRP3 OR11L1 PCBP2 THNSL2 GPR85 NME1 STAP2 GPC5 CASQ2 MIOS SLC25A18 CDH18 RHOT1
REDIC1 ARL14EPL SLAMF7 MYH2 ZHX2 GTF3C3 KANSL1 EIF5AL1 FZD9 ATAD3B BCL2 PCDHA6 ANKUB1 SPTLC1 FBXO43 BTLA CPM VTA1 CHGB FOXR1 IAPP SUZ12 SCLT1 DDX18 MARCHF5
TRIM59 RPF1 ZNG1E LCE1C KIR3DL3 HTR1F SRSF1 ANKRD34C TRIML1 HYI MYH15 HMGCR MSANTD4 IFIT1B NTNG2 ECM2 GZMK CYLC1 SLC19A1 PARP11 ZNF639 OR2B8 PDE6G TOMM22 WNT2B
INSL5 ID1 UBE2L5 GABPB2 CDC42SE1 UBQLN2 PAX4 COIL CTSK PLAA PRRC2C ACSM5 FBXO39 SULT6B1 ZDHHC5 ZNF3 MRPS17 CYP4A22 CDX4 SLC5A4 CLPTM1 ACTN4 ITPR3 CFAP74 FRRS1L
SF3B3 COG4 IQCF5 RECQL5 SAP30BP OR1D2 NLGN4X SRPX2 CZIB BARHL2 FAM90A13 CNKSR3 DNAJC19 AGAP6 METAP1

Link: https://ncbi.nlm.nih.gov/gene/3236
